Relations of Homo sapiens ENO2 in curated interaction databases, through Pathway Commons

ENO2 interacts with A2M (BioGRID) [PMID 21163940]; AADAT (BioGRID) [PMID 31536960]; ACD (IntAct/BioGRID) [PMID 21044950]; ACOX1 (BioGRID) [PMID 31536960]; ADAR (IntAct) [PMID 22810585]; AHCY (BioGRID) [PMID 35271311]; AKR1B1 (BioGRID) [PMID 26344197]; AKR1B15 (BioGRID) [PMID 26344197]; AKT1 (IntAct/BioGRID) [PMID 16027165, 25640309]; ALX3 (BioGRID) [PMID 33961781]; ANXA11 (IntAct/BioGRID/HPRD) [PMID 16169070]; ARHGAP24 (BioGRID) [PMID 36168627]; ARHGDIA (BioGRID) [PMID 26344197]; ASB5 (BioGRID) [PMID 24337577]; ASB9 (BioGRID) [PMID 24337577]; ATF2 (BIND) [PMID 15546613]; AURKC (IntAct/BioGRID) [PMID 32707033]; BAG1 (BioGRID) [PMID 34428256]; BAP1 (BioGRID) [PMID 35446349]; BCL6 (BIND) [PMID 15531890]; BMERB1 (IntAct/BioGRID/HPRD) [PMID 16169070]; BMI1 (IntAct) [PMID 34316702]; BRD7 (BioGRID) [PMID 30940648]; C6orf47 (IntAct/BioGRID/HPRD) [PMID 16169070]; CALR (BioGRID) [PMID 26344197].
ENO2 interacts with CAND1 (IntAct/BioGRID) [PMID 21145461]; CDK2 (BioGRID) [PMID 21319273]; CENPJ (IntAct/BioGRID) [PMID 26638075]; CHCHD4 (BioGRID) [PMID 31536960]; COASY (BioGRID) [PMID 22863883]; COLEC10 (HPRD) [PMID 16236267]; CREBBP (BIND) [PMID 15616580]; CS (BioGRID) [PMID 31536960]; CTH (BioGRID) [PMID 26344197]; CUL1 (IntAct/BioGRID) [PMID 21145461]; CUL2 (IntAct/BioGRID) [PMID 21145461]; CUL3 (IntAct/BioGRID) [PMID 21145461]; CUL4A (BioGRID) [PMID 32235678]; CUL4B (IntAct/BioGRID) [PMID 21145461]; DUT (BioGRID) [PMID 26344197]; E2F1 (BIND) [PMID 11799066, 11799067]; E2F4 (BIND) [PMID 11799066, 11799067, 15525513, 15782160]; ECHS1 (BioGRID) [PMID 31536960]; EEF1A1 (BioGRID) [PMID 26344197]; EFHD2 (BioGRID) [PMID 22863883]; ELP3 (BIND) [PMID 15616580]; ENO1 (IntAct/BioGRID) [PMID 26186194, 28514442, 33961781, 35271311]; ENO3 (IntAct/BioGRID) [PMID 26186194, 26344197, 28514442, 33961781]; ENSA (IntAct/BioGRID/HPRD) [PMID 16169070]; EXOC5 (IntAct/BioGRID) [PMID 25416956].
ENO2 interacts with EZH2 (BioGRID) [PMID 36517590]; EZR (BioGRID) [PMID 24981860, 26344197]; FABP5 (BioGRID) [PMID 26344197]; FGD5 (BioGRID) [PMID 33762435]; FKBP1A (BioGRID) [PMID 26344197]; FKBP1B (BioGRID) [PMID 26344197]; FKBP2 (BioGRID) [PMID 26344197]; FKBP7 (BioGRID) [PMID 26344197]; FOXO3 (BIND) [PMID 15084260]; FSCN1 (BioGRID) [PMID 31298480]; GABARAP (IntAct) [PMID 20562859]; GABARAPL1 (IntAct) [PMID 20562859]; GABARAPL2 (IntAct) [PMID 20562859]; GAPDH (BioGRID) [PMID 26344197]; GMPS (BioGRID) [PMID 22863883]; GOT1 (BioGRID) [PMID 31536960]; GPX4 (BioGRID) [PMID 26344197]; GSR (BioGRID) [PMID 31536960]; H3-3A (BIND) [PMID 15616580]; H3-3B (BIND) [PMID 15616580]; H3-4 (BIND) [PMID 16025112]; H4C1 (BIND) [PMID 15616580]; H4C11 (BIND) [PMID 15616580]; H4C12 (BIND) [PMID 15616580]; H4C13 (BIND) [PMID 15616580].
ENO2 interacts with H4C14 (BIND) [PMID 15616580]; H4C15 (BIND) [PMID 15616580]; H4C16 (BIND) [PMID 15616580]; H4C2 (BIND) [PMID 15616580]; H4C3 (BIND) [PMID 15616580]; H4C4 (BIND) [PMID 15616580]; H4C5 (BIND) [PMID 15616580]; H4C6 (BIND) [PMID 15616580]; H4C8 (BIND) [PMID 15616580]; H4C9 (BIND) [PMID 15616580]; HABP4 (IntAct/BioGRID/HPRD) [PMID 16169070]; HEXIM1 (BioGRID) [PMID 29845934]; HINT1 (BioGRID) [PMID 26344197]; HK1 (IntAct/BioGRID/HPRD) [PMID 16169070]; HSD17B10 (BioGRID) [PMID 26344197]; HSF1 (IntAct/BioGRID/HPRD) [PMID 16169070]; HSPE1 (BioGRID) [PMID 26344197]; IDH1 (BioGRID) [PMID 31536960]; IL17B (IntAct/BioGRID/HPRD) [PMID 16169070]; JUN (BIND) [PMID 15546613]; KMT2A (BIND) [PMID 15960974]; KYAT3 (BioGRID) [PMID 31536960]; LARP7 (BioGRID) [PMID 29845934]; MAP1LC3A (IntAct) [PMID 20562859]; MAP4 (IntAct/BioGRID/HPRD) [PMID 16169070].
ENO2 interacts with MAPK7 (IntAct/BioGRID) [PMID 32707033]; MAPT (IntAct/BioGRID) [PMID 35063084, 36634849]; MAX (BIND) [PMID 12808131]; MSN (BioGRID) [PMID 26344197]; MTNR1A (IntAct/BioGRID) [PMID 26514267]; MYC (BIND) [PMID 12808131, 12857727]; NAT9 (IntAct/BioGRID/HPRD) [PMID 16169070]; NCOR1 (BIND) [PMID 15531890]; NCOR2 (BIND) [PMID 15531890]; NDUFS7 (IntAct/BioGRID/HPRD) [PMID 16169070]; NEDD4 (IntAct/BioGRID) [PMID 24981860]; NGB (BioGRID) [PMID 31405213]; NME2 (BioGRID) [PMID 26344197]; NTRK1 (BioGRID) [PMID 25921289]; NTRK3 (IntAct/BioGRID) [PMID 32707033]; OAT (BioGRID) [PMID 31536960]; OXCT1 (BioGRID) [PMID 31536960]; PCBP3 (BioGRID) [PMID 33961781]; PCMT1 (BioGRID) [PMID 26344197]; PGAM1 (BioGRID) [PMID 26344197]; PGK1 (BioGRID) [PMID 26344197]; PIM1 (IntAct/BioGRID) [PMID 32707033]; PITX1 (BIND) [PMID 15960973]; PKM (BioGRID) [PMID 36588153]; PLS3 (BioGRID) [PMID 26344197].
ENO2 interacts with PNP (BioGRID) [PMID 22863883]; POC1A (IntAct/BioGRID) [PMID 26638075]; POT1 (IntAct/BioGRID) [PMID 21044950]; PPIB (BioGRID) [PMID 26344197]; PPP1CC (BioGRID) [PMID 17683050]; PPT1 (BioGRID) [PMID 26217791]; PUS7 (BioGRID) [PMID 26344197]; RAB1A (BioGRID) [PMID 22863883]; RBL2 (BIND) [PMID 15525513]; RCN1 (BioGRID) [PMID 22863883]; RIGI (BioGRID) [PMID 32513696]; RYBP (IntAct) [PMID 34316702]; SEC31A (BioGRID) [PMID 26344197]; SIGIRR (IntAct/BioGRID/HPRD) [PMID 16169070]; SMARCA4 (BIND) [PMID 15616580]; SMARCA5 (BIND) [PMID 15616580]; SNUPN (IntAct/BioGRID/HPRD) [PMID 16169070]; SOD1 (BioGRID) [PMID 26344197]; SP1 (BIND) [PMID 15550242]; SSRP1 (BIND) [PMID 15616580]; ST3GAL2 (IntAct/BioGRID/HPRD) [PMID 16169070]; STAT5A (BIND) [PMID 15735688]; STIP1 (BioGRID) [PMID 26344197]; SUMO2 (BioGRID) [PMID 26344197]; SUMO3 (BioGRID) [PMID 26344197].
ENO2 interacts with TAF1 (BIND) [PMID 12808131]; TAGLN (BioGRID) [PMID 26344197]; TAGLN2 (BioGRID) [PMID 26344197]; TAGLN3 (BioGRID) [PMID 26344197]; TARDBP (BioGRID) [PMID 29715546]; TERF1 (IntAct/BioGRID) [PMID 21044950]; TF (BioGRID) [PMID 31536960]; TFCP2 (BioGRID) [PMID 31501420]; TINF2 (IntAct/BioGRID) [PMID 21044950]; TKT (BioGRID) [PMID 26344197]; TP53 (BIND) [PMID 15735750, 15897882, 16009130]; TPD52 (BioGRID) [PMID 26344197]; TPI1 (BioGRID) [PMID 26344197]; TRAP1 (BioGRID) [PMID 31536960]; TRIM67 (BioGRID) [PMID 36215168]; TUBA4A (IntAct/BioGRID/HPRD) [PMID 16169070]; TXN (BioGRID) [PMID 26344197]; TXNRD2 (BioGRID) [PMID 31536960]; UBE2C (IntAct/BioGRID/HPRD) [PMID 16169070]; UBE3A (BioGRID) [PMID 31329371]; UCHL3 (BioGRID) [PMID 26344197]; USP2-AS1 (BioGRID) [PMID 36359803]; WDR1 (BioGRID) [PMID 26344197]; YAP1 (BioGRID) [PMID 31501420]; ZRANB1 (BioGRID) [PMID 35944360].